Organism: Homo sapiens
Source: DSigDB
Evidence: text mining of abstracts

Genes named with it (4):
- AATF (apoptosis antagonizing transcription factor): PMID 24553419, 21473847, 23701992, 24527206, 22286807, 22286807
- ACHE (acetylcholinesterase (Yt blood group)): PMID 24555653, 21310188, 20570226, 23340335, 21784090, 20466535
- PALLD (palladin, cytoskeletal associated protein): PMID 24527206, 24470377, 23544352, 22286807, 24875908
- SLC7A1 (solute carrier family 7 member 1): PMID 21621243, 21473847, 21986809, 23293469, 20303175, 24875908

Compound: Metrifonate
